# cyclin-dependent protein kinase activating kinase activity (GO:0019912)

Organism: Homo sapiens
Source: miEAA, GO Annotations indirect mature

microRNAs (328):
hsa-let-7a-5p, hsa-let-7b-5p, hsa-let-7c-5p, hsa-let-7d-5p, hsa-let-7e-5p, hsa-let-7f-5p, hsa-let-7g-5p, hsa-let-7i-5p, hsa-miR-101-3p, hsa-miR-106a-5p, hsa-miR-106b-5p, hsa-miR-10b-5p, hsa-miR-1197, hsa-miR-1207-5p, hsa-miR-1229-3p, hsa-miR-1233-5p, hsa-miR-1237-5p, hsa-miR-124-3p, hsa-miR-1248, hsa-miR-125a-5p, hsa-miR-1260b, hsa-miR-1273h-5p, hsa-miR-1288-3p, hsa-miR-1293, hsa-miR-1304-5p,
hsa-miR-132-3p, hsa-miR-133a-3p, hsa-miR-1343-5p, hsa-miR-145-5p, hsa-miR-146a-5p, hsa-miR-146b-5p, hsa-miR-147a, hsa-miR-148a-3p, hsa-miR-148b-3p, hsa-miR-149-3p, hsa-miR-152-3p, hsa-miR-1537-5p, hsa-miR-15a-5p, hsa-miR-15b-5p, hsa-miR-16-5p, hsa-miR-17-5p, hsa-miR-181a-5p, hsa-miR-182-5p, hsa-miR-1825, hsa-miR-18a-3p, hsa-miR-1908-5p, hsa-miR-1909-3p, hsa-miR-1910-3p, hsa-miR-1911-3p, hsa-miR-195-5p,
hsa-miR-196a-5p, hsa-miR-1972, hsa-miR-198, hsa-miR-202-3p, hsa-miR-203a-5p, hsa-miR-208a-3p, hsa-miR-208b-3p, hsa-miR-20a-5p, hsa-miR-20b-5p, hsa-miR-2115-5p, hsa-miR-212-3p, hsa-miR-22-3p, hsa-miR-2277-3p, hsa-miR-2355-5p, hsa-miR-28-5p, hsa-miR-298, hsa-miR-299-5p, hsa-miR-302a-3p, hsa-miR-30b-3p, hsa-miR-3139, hsa-miR-3150a-3p, hsa-miR-3150b-3p, hsa-miR-3160-3p, hsa-miR-3169, hsa-miR-3170,
hsa-miR-3175, hsa-miR-3180, hsa-miR-3180-3p, hsa-miR-3196, hsa-miR-3202, hsa-miR-323a-5p, hsa-miR-328-5p, hsa-miR-335-5p, hsa-miR-345-5p, hsa-miR-3616-3p, hsa-miR-3617-5p, hsa-miR-363-3p, hsa-miR-3659, hsa-miR-365a-3p, hsa-miR-365b-3p, hsa-miR-3663-3p, hsa-miR-3665, hsa-miR-3668, hsa-miR-3672, hsa-miR-3689a-3p, hsa-miR-3689b-3p, hsa-miR-3689c, hsa-miR-3689d, hsa-miR-370-3p, hsa-miR-3714,
hsa-miR-371b-5p, hsa-miR-372-3p, hsa-miR-373-5p, hsa-miR-3910, hsa-miR-3927-3p, hsa-miR-3929, hsa-miR-3937, hsa-miR-423-3p, hsa-miR-4254, hsa-miR-4257, hsa-miR-4260, hsa-miR-4265, hsa-miR-4267, hsa-miR-4268, hsa-miR-4281, hsa-miR-4289, hsa-miR-4290, hsa-miR-4291, hsa-miR-4295, hsa-miR-4296, hsa-miR-4310, hsa-miR-4322, hsa-miR-4329, hsa-miR-4418, hsa-miR-4434,
hsa-miR-4436a, hsa-miR-4436b-3p, hsa-miR-4455, hsa-miR-4458, hsa-miR-4478, hsa-miR-4483, hsa-miR-4487, hsa-miR-4488, hsa-miR-449b-3p, hsa-miR-4500, hsa-miR-4504, hsa-miR-4505, hsa-miR-450a-2-3p, hsa-miR-4516, hsa-miR-4527, hsa-miR-4531, hsa-miR-4533, hsa-miR-4537, hsa-miR-455-3p, hsa-miR-4632-5p, hsa-miR-4633-3p, hsa-miR-4643, hsa-miR-4645-5p, hsa-miR-4648, hsa-miR-4650-3p,
hsa-miR-4654, hsa-miR-4658, hsa-miR-4659a-3p, hsa-miR-4659b-3p, hsa-miR-4668-5p, hsa-miR-4673, hsa-miR-4681, hsa-miR-4682, hsa-miR-4689, hsa-miR-4690-3p, hsa-miR-4697-5p, hsa-miR-4700-3p, hsa-miR-4717-3p, hsa-miR-4718, hsa-miR-4719, hsa-miR-4721, hsa-miR-4724-5p, hsa-miR-4728-5p, hsa-miR-4731-5p, hsa-miR-4732-5p, hsa-miR-4747-5p, hsa-miR-4763-3p, hsa-miR-4769-5p, hsa-miR-4773, hsa-miR-4778-3p,
hsa-miR-4784, hsa-miR-485-5p, hsa-miR-486-3p, hsa-miR-493-5p, hsa-miR-4999-5p, hsa-miR-499a-5p, hsa-miR-5000-3p, hsa-miR-5008-5p, hsa-miR-503-5p, hsa-miR-505-5p, hsa-miR-506-3p, hsa-miR-506-5p, hsa-miR-5088-3p, hsa-miR-509-3-5p, hsa-miR-509-5p, hsa-miR-512-5p, hsa-miR-515-3p, hsa-miR-5196-5p, hsa-miR-519a-3p, hsa-miR-519b-3p, hsa-miR-519c-3p, hsa-miR-519d-3p, hsa-miR-519e-3p, hsa-miR-520a-3p, hsa-miR-520b-3p,
hsa-miR-520h, hsa-miR-542-3p, hsa-miR-544b, hsa-miR-548e-3p, hsa-miR-548m, hsa-miR-5571-5p, hsa-miR-5572, hsa-miR-558, hsa-miR-5584-5p, hsa-miR-567, hsa-miR-5681a, hsa-miR-5685, hsa-miR-570-3p, hsa-miR-5703, hsa-miR-572, hsa-miR-574-5p, hsa-miR-576-5p, hsa-miR-578, hsa-miR-5787, hsa-miR-581, hsa-miR-582-5p, hsa-miR-583, hsa-miR-589-3p, hsa-miR-6074, hsa-miR-6089,
hsa-miR-6124, hsa-miR-615-5p, hsa-miR-616-5p, hsa-miR-619-3p, hsa-miR-637, hsa-miR-639, hsa-miR-641, hsa-miR-642a-3p, hsa-miR-642b-3p, hsa-miR-645, hsa-miR-6500-5p, hsa-miR-6501-3p, hsa-miR-6503-5p, hsa-miR-6508-3p, hsa-miR-6511a-5p, hsa-miR-654-3p, hsa-miR-657, hsa-miR-663a, hsa-miR-665, hsa-miR-6721-5p, hsa-miR-6722-3p, hsa-miR-6732-5p, hsa-miR-6735-5p, hsa-miR-6737-5p, hsa-miR-6740-5p,
hsa-miR-6749-5p, hsa-miR-6752-3p, hsa-miR-6752-5p, hsa-miR-6753-3p, hsa-miR-6753-5p, hsa-miR-6759-5p, hsa-miR-6761-5p, hsa-miR-6763-5p, hsa-miR-6765-3p, hsa-miR-6765-5p, hsa-miR-6778-5p, hsa-miR-6779-5p, hsa-miR-6780a-5p, hsa-miR-6785-5p, hsa-miR-6787-5p, hsa-miR-6790-5p, hsa-miR-6795-5p, hsa-miR-6796-5p, hsa-miR-6798-5p, hsa-miR-6799-5p, hsa-miR-6801-5p, hsa-miR-6802-5p, hsa-miR-6803-3p, hsa-miR-6804-3p, hsa-miR-6805-5p,
hsa-miR-6812-5p, hsa-miR-6815-5p, hsa-miR-6816-5p, hsa-miR-6818-5p, hsa-miR-6819-5p, hsa-miR-6825-5p, hsa-miR-6827-5p, hsa-miR-6828-3p, hsa-miR-6831-5p, hsa-miR-6832-5p, hsa-miR-6841-5p, hsa-miR-6842-5p, hsa-miR-6847-5p, hsa-miR-6851-5p, hsa-miR-6854-5p, hsa-miR-6855-5p, hsa-miR-6858-5p, hsa-miR-6864-3p, hsa-miR-6865-5p, hsa-miR-6873-5p, hsa-miR-6874-5p, hsa-miR-6879-5p, hsa-miR-6880-5p, hsa-miR-6882-3p, hsa-miR-6883-5p,
hsa-miR-6884-5p, hsa-miR-6885-5p, hsa-miR-6886-3p, hsa-miR-6887-3p, hsa-miR-6887-5p, hsa-miR-6893-3p, hsa-miR-708-5p, hsa-miR-7107-3p, hsa-miR-7109-5p, hsa-miR-7110-5p, hsa-miR-7151-3p, hsa-miR-7157-5p, hsa-miR-7162-3p, hsa-miR-767-3p, hsa-miR-7704, hsa-miR-7843-5p, hsa-miR-7974, hsa-miR-8078, hsa-miR-8485, hsa-miR-873-3p, hsa-miR-892c-5p, hsa-miR-93-5p, hsa-miR-938, hsa-miR-939-5p, hsa-miR-942-5p,
hsa-miR-95-3p, hsa-miR-96-5p, hsa-miR-98-5p
